Organism: Homo sapiens
Source: miEAA, GO Annotations indirect mature

microRNAs (31):
hsa-miR-4421, hsa-miR-6778-3p, hsa-miR-7113-3p, hsa-miR-6513-3p, hsa-miR-1470, hsa-miR-891a-3p, hsa-miR-6867-3p, hsa-miR-4695-5p, hsa-miR-4317, hsa-miR-4287, hsa-miR-564, hsa-miR-143-5p, hsa-miR-4469, hsa-miR-4685-3p, hsa-miR-1245a, hsa-miR-6792-5p, hsa-miR-8079, hsa-miR-6821-3p, hsa-miR-5699-3p, hsa-miR-6499-3p, hsa-miR-548c-3p, hsa-miR-378a-5p, hsa-miR-4503, hsa-miR-7107-5p, hsa-miR-629-3p,
hsa-miR-4667-3p, hsa-miR-1234-3p, hsa-miR-6790-3p, hsa-miR-5693, hsa-miR-136-3p, hsa-miR-4713-5p

microRNA set: putrescine biosynthetic process (GO:0009446)
